Relations of Homo sapiens HDAC3 in curated interaction databases, through Pathway Commons

HDAC3 interacts with ADIPOQ (BIND) [PMID 15619633]; AK9 (IntAct/BioGRID) [PMID 28514442]; AKAP8 (IntAct) [PMID 16980585]; AKAP8L (IntAct) [PMID 16980585]; AKT1 (BioGRID) [PMID 20026773, 29523594]; ANKRA2 (BioGRID) [PMID 22649097]; ANKRD11 (BIND/IntAct/BioGRID/HPRD) [PMID 15184363, 23752268]; ANKRD12 (IntAct/BioGRID) [PMID 18377363, 23752268]; APEX1 (BioGRID) [PMID 14633989]; APOA1 (BIND) [PMID 15494311, 15829968]; APPL1 (IntAct/BioGRID) [PMID 23752268, 29523594]; AR (IntAct/BioGRID) [PMID 12943985, 16469706, 33640491]; ARID4A (HPRD) [PMID 10490602]; ARPC4 (BIND) [PMID 15619633]; ATF2 (BIND) [PMID 15546613]; ATF3 (BioGRID) [PMID 22989952]; ATM (BIND) [PMID 15494311, 15829968]; ATXN1 (IntAct/BioGRID) [PMID 25959826]; ATXN3 (BioGRID) [PMID 17079677, 29802126]; AURKB (IntAct) [PMID 16980585]; B4GALT2 (BioGRID) [PMID 33961781]; BACH2 (BioGRID) [PMID 33961781]; BAG1 (IntAct) [PMID 19595997]; BAG2 (BioGRID) [PMID 33961781]; BCL11B (IntAct/BioGRID) [PMID 17245431].
HDAC3 interacts with BCL3 (BIND/BioGRID/HPRD) [PMID 15469820, 20547759]; BCL6 (BioGRID) [PMID 26728228]; BCOR (BioGRID/HPRD) [PMID 10898795]; BIRC2 (BIND) [PMID 15494311, 15829968]; BIRC3 (BIND) [PMID 15494311, 15829968]; BRD4 (BioGRID) [PMID 32416067]; BRINP1 (BioGRID) [PMID 21030595]; BRIP1 (BioGRID) [PMID 22792074]; BRMS1 (IntAct/BioGRID) [PMID 16919237, 17227585]; BUB1B (IntAct/BioGRID) [PMID 19407811, 28985013]; C6orf141 (IntAct/BioGRID) [PMID 28514442]; CARD8 (IntAct/BioGRID) [PMID 26186194, 28514442, 33961781]; CBFA2T2 (BioGRID) [PMID 16227606]; CBFA2T3 (BioGRID/HPRD) [PMID 11533236, 12242670]; CBFB (BioGRID) [PMID 31253590]; CCAR2 (BioGRID) [PMID 32152128]; CCDC14 (BIND) [PMID 15619633]; CCDC88A (IntAct/BioGRID) [PMID 26496610]; CCN5 (BioGRID) [PMID 21262769]; CCNA2 (BIND) [PMID 15494311]; CCND1 (BIND/IntAct/DIP/BioGRID/HPRD) [PMID 12048199, 15494311, 15558026, 15713663, 15829968, 16461912 and 2 more]; CCNF (BioGRID) [PMID 36114006]; CCT2 (IntAct/BioGRID) [PMID 16980585, 23752268, 33961781]; CCT3 (IntAct/BioGRID) [PMID 23752268, 28514442, 33961781]; CCT4 (IntAct/BioGRID) [PMID 23752268].
HDAC3 interacts with CCT5 (IntAct/BioGRID/HPRD) [PMID 12502735, 23752268, 33961781]; CCT6A (IntAct/BioGRID) [PMID 23752268]; CCT7 (IntAct/BioGRID) [PMID 23752268, 28514442, 33961781]; CCT8 (IntAct/BioGRID) [PMID 23752268]; CD82 (BIND) [PMID 15494311, 15829968]; CDC25A (BioGRID) [PMID 27462461]; CDC6 (BIND) [PMID 16109380]; CDK2AP1 (BioGRID) [PMID 33961781]; CDK9 (HPRD) [PMID 17255935]; CDKN2B-AS1 (BioGRID) [PMID 32513988]; CEBPD (BioGRID) [PMID 17910034, 18619497]; CELA1 (IntAct/BioGRID) [PMID 28514442, 33961781]; CENPE (BIND) [PMID 15494311]; CFAP184 (BioGRID) [PMID 33961781]; CHD3 (BioGRID) [PMID 22939629]; CLASP2 (BIND) [PMID 15619633]; CLEC16A (BioGRID) [PMID 36538041]; CNOT2 (IntAct/BioGRID) [PMID 16712523]; CNPY3 (BioGRID) [PMID 36966971]; CORO2A (HPRD) [PMID 12628926]; CREB3 (BioGRID) [PMID 20473547]; CREBBP (BioGRID/HPRD) [PMID 16528103]; CRYBB3 (BioGRID) [PMID 33961781]; CSNK2A1 (BIND/BioGRID/HPRD) [PMID 15805470, 15893730, 21624135]; CSNK2A2 (BioGRID) [PMID 29555935].
HDAC3 interacts with CSNK2B (BIND) [PMID 15805470, 15893730]; CSTF3 (BIND) [PMID 15494311, 15829968]; CTBP1 (BioGRID) [PMID 11022042]; CTDP1 (BIND) [PMID 15893730]; CTDSPL (BIND) [PMID 15619633]; CTSD (BIND) [PMID 15494311, 15829968]; CUL4A (BioGRID) [PMID 30945288]; CUL4B (BioGRID) [PMID 34026424]; CXCL10 (BIND) [PMID 15494311]; CXCL8 (BIND) [PMID 15494311]; DACH1 (BioGRID) [PMID 17182846]; DAXX (BioGRID/HPRD) [PMID 10669754]; DCAF1 (BioGRID) [PMID 26679995]; DDB1 (BioGRID) [PMID 26679995, 34026424]; DDB2 (BIND) [PMID 15494311, 15829968]; DDX17 (BioGRID) [PMID 19995069, 20663877]; DDX5 (BioGRID) [PMID 19995069, 20663877]; DGKG (BioGRID) [PMID 33961781]; DHX30 (HPRD) [PMID 17255935]; DLG2 (BIND) [PMID 15494311, 15829968]; DNMT1 (BioGRID) [PMID 21670149]; DR1 (BIND) [PMID 15893730]; DRAP1 (BIND) [PMID 15893730]; E2F1 (BIND/HPRD) [PMID 15706352, 17255939]; E2F2 (BIND) [PMID 15706352].
HDAC3 interacts with E2F3 (BIND) [PMID 15706352]; E2F4 (BIND/BioGRID/HPRD) [PMID 11799067, 15525513, 15706352, 15782160, 17255939, 22508987]; E2F5 (HPRD) [PMID 17255939]; EAF1 (BioGRID) [PMID 36036574]; EED (HPRD) [PMID 10581039]; EGLN3 (IntAct/BioGRID) [PMID 26972000]; EHD1 (BIND) [PMID 15494311, 15829968]; ELL (BioGRID) [PMID 32152128, 36036574]; EMD (BioGRID) [PMID 17620012]; EP300 (BioGRID) [PMID 17158926, 18542060, 19279113]; EPHA3 (BIND) [PMID 15619633]; ERCC3 (BIND) [PMID 15893730]; ESR1 (IntAct/BioGRID) [PMID 14722073, 16469706, 20348541, 26487511, 31527615]; ESR2 (BioGRID) [PMID 29509190]; ETV6 (BioGRID) [PMID 11439334]; EWSR1 (IntAct/BioGRID) [PMID 20211142]; EZH2 (IntAct/BioGRID) [PMID 21685935, 23079660]; F9 (IntAct/BioGRID) [PMID 28514442, 33961781]; FBXO38 (BioGRID) [PMID 30804394]; FBXO8 (BIND) [PMID 15494311]; FGF2 (BIND) [PMID 15494311]; FGF4 (BIND) [PMID 15494311, 15829968]; FHIT (BIND) [PMID 15619633]; FLI1 (BIND) [PMID 15494311, 15829968]; FLRT1 (BIND) [PMID 15494311, 15829968].
HDAC3 interacts with FMR1 (IntAct) [PMID 31413325]; FOSL1 (BIND) [PMID 15494311, 15829968]; FOXK2 (BioGRID) [PMID 27773593]; FOXL1 (IntAct/BioGRID) [PMID 35140242]; FOXM1 (BIND) [PMID 15654331]; GAL (BIND) [PMID 15494311, 15829968]; GAP43 (BIND) [PMID 15619633]; GATA1 (BioGRID) [PMID 14668799]; GATA2 (BioGRID/HPRD) [PMID 11567998]; GATA3 (IntAct/DIP/BioGRID) [PMID 17075044, 29453984]; GATA4 (BioGRID) [PMID 35182466]; GCM1 (BioGRID/HPRD) [PMID 16528103]; GEM (IntAct/DIP) [PMID 16924111]; GMNN (BioGRID) [PMID 16924111]; GOLGA2 (IntAct/BioGRID) [PMID 29568061]; GPS2 (IntAct/DIP/BioGRID/HPRD) [PMID 11931768, 12628926, 16980585, 17895379, 21258344, 23752268 and 5 more]; GSTP1 (BIND) [PMID 15494311, 15829968]; GTF2F1 (BIND) [PMID 15893730]; GTF2H1 (BIND) [PMID 15494311, 15829968]; GTF2I (BIND/DIP/BioGRID/HPRD) [PMID 12239342, 12393887, 16943425, 17970752, 21549311]; GTF2IRD1 (BIND/BioGRID/HPRD) [PMID 12239342, 16055724]; GUSBP5 (BioGRID) [PMID 33961781]; H2AC1 (BioGRID) [PMID 24722339]; H2BC1 (BioGRID) [PMID 24722339]; H3-3A (HPRD) [PMID 16917504].
HDAC3 interacts with H3-3B (HPRD) [PMID 16917504]; H3C1 (BioGRID) [PMID 24722339]; H3C10 (BioGRID) [PMID 24722339]; H3C11 (BioGRID) [PMID 24722339]; H3C12 (BioGRID) [PMID 24722339]; H3C2 (BioGRID) [PMID 24722339]; H3C3 (BioGRID) [PMID 24722339]; H3C4 (BioGRID) [PMID 24722339]; H3C6 (BioGRID) [PMID 24722339]; H3C7 (BioGRID) [PMID 24722339]; H3C8 (BioGRID) [PMID 24722339]; H4C1 (BioGRID) [PMID 15832170, 24722339, 30804502]; H4C11 (BioGRID) [PMID 15832170, 24722339, 30804502]; H4C12 (BioGRID) [PMID 15832170, 24722339, 30804502]; H4C13 (BioGRID) [PMID 15832170, 24722339, 30804502]; H4C14 (BioGRID) [PMID 15832170, 24722339, 30804502]; H4C15 (BioGRID) [PMID 15832170, 24722339, 30804502]; H4C16 (BioGRID) [PMID 15832170, 24722339, 30804502]; H4C2 (BioGRID) [PMID 15832170, 24722339, 30804502]; H4C3 (BioGRID) [PMID 15832170, 24722339, 30804502]; H4C4 (BioGRID) [PMID 15832170, 24722339, 30804502]; H4C5 (BioGRID) [PMID 15832170, 24722339, 30804502]; H4C6 (BioGRID) [PMID 15832170, 24722339, 30804502]; H4C8 (BioGRID) [PMID 15832170, 24722339, 30804502]; H4C9 (BioGRID) [PMID 15832170, 24722339, 30804502].
HDAC3 interacts with HBB (BIND) [PMID 15494311, 15829968]; HBE1 (BIND) [PMID 15494311, 15829968]; HDAC1 (IntAct/DIP/HPRD) [PMID 10490602, 10944117, 11013263, 16569215, 17255935, 17895379 and 2 more]; HDAC10 (IntAct/BioGRID/HPRD) [PMID 11861901]; HDAC2 (HPRD) [PMID 10490602, 11013263]; HDAC4 (IntAct/DIP/BioGRID/HPRD) [PMID 10220385, 10869435, 11466315, 11804585, 17956988, 18558095 and 2 more]; HDAC5 (IntAct/BioGRID/HPRD) [PMID 10220385, 10869435, 11804585, 11931768, 21081666]; HDAC7 (IntAct/BioGRID/HPRD) [PMID 11466315, 23752268]; HDAC9 (BIND/IntAct/BioGRID/HPRD) [PMID 10655483, 12590135, 15711539]; HESX1 (BIND) [PMID 15619633]; HIF1A (BioGRID) [PMID 11641274, 17273746]; HIF1AN (IntAct/BioGRID/HPRD) [PMID 11641274, 26972000]; HNF4A (BioGRID) [PMID 12205093]; HNRNPLL (IntAct/BioGRID) [PMID 28514442, 33961781]; HR (BioGRID/HPRD) [PMID 11641275]; HSPA4 (BioGRID/HPRD) [PMID 11777905]; HSPA8 (BioGRID/HPRD) [PMID 12502735]; HUWE1 (DIP) [PMID 20534529]; IGF1R (BioGRID) [PMID 29523594]; IGF2 (BIND) [PMID 15494311, 15829968]; IGF2-AS (BIND) [PMID 15494311, 15829968]; IKZF1 (BioGRID) [PMID 12015313]; IL12B (IntAct) [PMID 21310195]; IL16 (BioGRID) [PMID 18097041]; IL17RA (IntAct/BioGRID) [PMID 28514442].
HDAC3 interacts with INSM1 (BioGRID/HPRD) [PMID 16569215]; INSYN1 (BioGRID) [PMID 33961781]; IRF2BP2 (BioGRID) [PMID 26593974]; IRF3 (BioGRID) [PMID 22027828]; JUN (BIND/BioGRID/HPRD) [PMID 12853483, 15546613]; KAT2B (BioGRID) [PMID 17158926]; KAT5 (BioGRID/HPRD) [PMID 17255939, 25301942]; KCNAB1 (BIND) [PMID 15619633]; KDM1A (IntAct/BioGRID) [PMID 21258344, 21670149, 23752268]; KDM4A (BioGRID) [PMID 15927959]; KDM4C (BioGRID) [PMID 21637537]; KDM5A (BIND) [PMID 15949438]; KLF6 (BioGRID/HPRD) [PMID 15917248]; L3MBTL2 (IntAct/BioGRID) [PMID 20385135]; LBX1 (HPRD) [PMID 17255939]; LCOR (BioGRID) [PMID 12535528]; LIN54 (IntAct) [PMID 17531812]; LIPH (BioGRID) [PMID 26186194]; LMO1 (BIND) [PMID 15494311, 15829968]; LOXL4 (BioGRID) [PMID 33961781]; LRBA (BIND) [PMID 15494311]; LTF (BIND) [PMID 15619633]; LYZL1 (IntAct/BioGRID) [PMID 28514442]; MAFK (BioGRID) [PMID 18241676]; MAGEA2 (IntAct/DIP/BioGRID) [PMID 16847267].
HDAC3 interacts with MAGEA2B (IntAct/DIP/BioGRID) [PMID 16847267]; MAGEB2 (BioGRID) [PMID 26468294]; MANF (BIND) [PMID 15619633]; MAPK11 (BioGRID/HPRD) [PMID 15356147]; MAPK14 (BioGRID) [PMID 21444723]; MAPKAPK3 (BIND) [PMID 15619633]; MAPT (BioGRID) [PMID 33139698]; MBD1 (IntAct/BioGRID/HPRD) [PMID 16432238]; MCM5 (BIND) [PMID 16109380]; MDM2 (BioGRID) [PMID 31358320]; MECP2 (IntAct/DIP) [PMID 23770565]; MED13 (BIND) [PMID 15494311]; MED23 (BIND) [PMID 15893730]; MEF2A (BioGRID) [PMID 22308472]; MEF2D (BioGRID) [PMID 17158926]; MEN1 (BIND) [PMID 15494311, 15829968]; MKRN2 (BIND) [PMID 15619633]; MLH1 (BIND) [PMID 15619633]; MME (BIND) [PMID 15619633]; MMP1 (BIND) [PMID 15494311, 15829968]; MRPL23 (BIND) [PMID 15494311, 15829968]; MYBBP1A (HPRD) [PMID 17255935]; MYC (BIND/IntAct/BioGRID) [PMID 15944709, 18483244, 22002311, 23079660, 31155734]; NACC1 (BioGRID) [PMID 16033423]; NCAM1 (BIND) [PMID 15494311, 15829968].
HDAC3 interacts with NCOR1 (BIND/IntAct/DIP/BioGRID/HPRD) [PMID 10860984, 10944117, 11013263, 11466315, 11804585, 11931768 and 15 more]; NCOR2 (IntAct/DIP/BioGRID/HPRD) [PMID 10809664, 10860984, 10944117, 11013263, 11804585, 11931768 and 17 more]; NEK1 (BIND) [PMID 15494311]; NFATC1 (BioGRID) [PMID 19463978]; NFE2L2 (BioGRID) [PMID 22308472]; NFKB1 (BioGRID) [PMID 12972430, 15494311]; NFKBIA (BIND/BioGRID/HPRD) [PMID 12972430, 16371367]; NINL (IntAct/BioGRID) [PMID 26638075, 28718761]; NONO (BioGRID) [PMID 18439917]; NOS3 (BioGRID) [PMID 20705923]; NPAS1 (BioGRID) [PMID 33961781]; NPM1 (BioGRID) [PMID 12943985]; NR0B2 (IntAct/DIP/BioGRID) [PMID 15835920, 17895379]; NR1D1 (IntAct/DIP/BioGRID) [PMID 20534529]; NR2C1 (BioGRID/HPRD) [PMID 11463856, 12943985, 14521922, 19204783, 21670149]; NR2C2 (BioGRID) [PMID 12943985, 21670149]; NR2E1 (BioGRID) [PMID 17873065]; NR2E3 (HPRD) [PMID 17255935]; NRDC (BioGRID) [PMID 22294699]; NRIP1 (IntAct/BioGRID/HPRD) [PMID 11006275, 17053781, 21868449]; NUDT21 (BioGRID) [PMID 17172643]; NUP98 (BIND) [PMID 15494311, 15829968]; ODAPH (IntAct/BioGRID) [PMID 28514442]; OLFM4 (HPRD) [PMID 18206970]; ORC1 (BIND) [PMID 16109380].
HDAC3 interacts with ORC2 (BIND) [PMID 16109380]; ORC4 (BIND) [PMID 16109380]; OVOL1 (BioGRID) [PMID 17311813]; OVOL2 (BioGRID) [PMID 35896951]; PAPOLA (BioGRID) [PMID 17172643]; PARP1 (BioGRID) [PMID 16204234]; PARP14 (BioGRID) [PMID 21081493]; PBX1 (BioGRID) [PMID 11046157]; PC (BIND) [PMID 15494311, 15829968]; PCIF1 (IntAct) [PMID 17126328]; PDCD6 (BioGRID) [PMID 35271311]; PDGFC (BIND) [PMID 15494311]; PGK1 (IntAct/DIP) [PMID 26356530]; PGR (BioGRID) [PMID 19706513]; PHB2 (BioGRID/HPRD) [PMID 15140878]; PIAS2 (HPRD) [PMID 12239342]; PIK3R1 (BioGRID) [PMID 22027828]; PIN1 (IntAct/BioGRID) [PMID 21624135]; PIWIL2 (BioGRID) [PMID 29555935]; PKD2 (BIND) [PMID 15494311]; PKM (IntAct/DIP) [PMID 22056988]; PLBD1 (BioGRID) [PMID 33961781]; PLEKHB1 (BIND) [PMID 15494311, 15829968]; PLEKHG7 (BioGRID) [PMID 33961781]; PML (BioGRID/HPRD) [PMID 11259576, 12943985, 16432238].
HDAC3 interacts with POLR2A (BIND) [PMID 15899964]; POLR2D (BIND) [PMID 15893730]; POPDC2 (BIND) [PMID 15619633]; PPARD (BioGRID/HPRD) [PMID 11867749, 12943985]; PPARG (IntAct/BioGRID/HPRD) [PMID 12479814, 12943985, 17015477, 24982244, 35140242]; PPAT (BioGRID) [PMID 26186194]; PPP1CA (BioGRID) [PMID 16186112]; PPP4C (BIND/IntAct/BioGRID/HPRD) [PMID 15805470]; PPP4R1 (BIND/IntAct/HPRD) [PMID 15805470]; PPP4R1L (BioGRID) [PMID 33961781]; PRAM1 (BioGRID) [PMID 16432238, 16730330]; PRCP (BIND) [PMID 15494311, 15829968]; PRDM4 (BioGRID) [PMID 15051733]; PRDM6 (BioGRID) [PMID 16537907]; PRKDC (BioGRID) [PMID 17242407]; PRKN (BioGRID) [PMID 35256949, 35509820]; PRMT5 (IntAct) [PMID 19032343]; PROX1 (IntAct/BioGRID) [PMID 18948102]; PTPN13 (BIND) [PMID 15494311]; PTPRG (BIND) [PMID 15619633]; PUDP (BioGRID) [PMID 33961781]; PXK (BIND) [PMID 15619633]; PYGM (BIND) [PMID 15494311, 15829968]; QPRT (BioGRID) [PMID 26186194]; RARA (BioGRID/HPRD) [PMID 12943985, 16432238].
HDAC3 interacts with RARB (BIND) [PMID 15619633]; RASGRP2 (BIND) [PMID 15494311, 15829968]; RB1 (BIND/BioGRID/HPRD) [PMID 10490602, 10958676, 12479814, 15949438]; RBBP4 (BioGRID/HPRD) [PMID 11470869, 11777905, 17255935]; RBBP7 (HPRD) [PMID 17255935]; RBL1 (BIND/BioGRID/HPRD) [PMID 10490602, 15494311, 15829968, 17255935]; RBL2 (BIND) [PMID 15525513, 15949438]; RBM15 (BioGRID) [PMID 18667423]; RBMS3 (BIND) [PMID 15619633]; RBPJ (IntAct) [PMID 21475249]; RBSN (BIND) [PMID 15619633]; RBX1 (BioGRID) [PMID 34026424]; RCBTB2 (BioGRID) [PMID 35271311]; RCOR1 (IntAct/BioGRID) [PMID 23752268, 33961781]; RCOR3 (IntAct/BioGRID) [PMID 23752268]; RELA (BIND/IntAct/BioGRID/HPRD) [PMID 11533489, 12419806, 15192014, 15494311, 15829968, 27012186]; REPIN1 (BioGRID) [PMID 16924111]; RFC1 (BIND) [PMID 15494311]; RFPL4B (IntAct/BioGRID) [PMID 26186194, 28514442]; RHOBTB1 (BIND) [PMID 15949438]; RPL23A (BIND) [PMID 15619633]; RREB1 (IntAct/BioGRID) [PMID 23752268]; RRH (HPRD) [PMID 16033423]; RRM1 (BIND) [PMID 15494311, 15829968]; RUFY1 (BioGRID) [PMID 36282215].
HDAC3 interacts with RUNX1 (BioGRID) [PMID 16652147, 21059642, 26598521]; RUNX1T1 (BIND/BioGRID/HPRD) [PMID 11533236, 15333839]; RUNX2 (BioGRID/HPRD) [PMID 15292260, 18321663]; RXRA (BioGRID) [PMID 12943985]; SAFB (BioGRID) [PMID 16195251, 21527249]; SAFB2 (BioGRID) [PMID 16195251]; SAMM50 (BioGRID) [PMID 32877691]; SAP30 (BioGRID/HPRD) [PMID 11013263, 16820529]; SAP30L (BioGRID) [PMID 16820529]; SCHIP1 (BIND) [PMID 15619633]; SEC16A (IntAct/BioGRID) [PMID 26496610]; SF1 (BIND) [PMID 15494311, 15829968]; SF3A1 (HPRD) [PMID 11013263]; SF3B1 (IntAct/BioGRID) [PMID 17353931]; SF3B3 (HPRD) [PMID 11013263]; SHQ1 (BIND) [PMID 15619633]; SIAH2 (BioGRID) [PMID 20691163]; SIN3A (DIP/HPRD) [PMID 10944117, 11013263, 17255935, 23770565]; SIRT6 (IntAct/BioGRID) [PMID 28514442]; SKI (IntAct/BioGRID) [PMID 16987993, 17621263, 19032343, 19341714]; SLC1A2 (BIND) [PMID 15494311, 15829968]; SLC3A2 (BIND) [PMID 15494311, 15829968]; SLC6A5 (BIND) [PMID 15494311, 15829968]; SMAD2 (IntAct) [PMID 19032343]; SMAD3 (IntAct) [PMID 19032343].
HDAC3 interacts with SMAD4 (IntAct) [PMID 19032343]; SMAD7 (BioGRID) [PMID 15831498, 15831516]; SMARCA2 (HPRD) [PMID 17255939]; SMARCA4 (BioGRID/HPRD) [PMID 10944117, 11013263, 16469706, 17255939, 19081374]; SMARCA5 (HPRD) [PMID 16917504]; SMARCB1 (HPRD) [PMID 11013263]; SMARCC1 (HPRD) [PMID 11013263, 17255939]; SMARCC2 (HPRD) [PMID 11013263]; SMARCD1 (BioGRID) [PMID 22939629]; SMYD1 (HPRD) [PMID 11923873]; SNAI1 (IntAct/BioGRID) [PMID 21685935, 25314079, 34026424]; SOHLH1 (BioGRID) [PMID 33961781]; SOX2 (IntAct/BioGRID) [PMID 21532573, 23667531, 35140242]; SOX6 (IntAct/BioGRID) [PMID 35140242]; SP1 (BioGRID) [PMID 16298343]; SP7 (IntAct/BioGRID) [PMID 35140242]; SPI1 (BIND/BioGRID) [PMID 15494311, 15829968, 17621263]; SRC (BioGRID) [PMID 16532030, 17699109]; SREBF2 (BioGRID) [PMID 18403372]; SRF (BioGRID) [PMID 17158926]; SRY (BioGRID) [PMID 15297880]; SSR3 (BIND) [PMID 15619633]; STAT1 (BioGRID) [PMID 16481475]; STAT3 (BIND/BioGRID/HPRD) [PMID 15653507, 17255939, 18037959, 22116549, 25892518]; STAT5A (BIND) [PMID 15735688].
HDAC3 interacts with SUB1 (BIND) [PMID 15893730]; SULT1C4 (BioGRID) [PMID 33961781]; SUPT5H (BioGRID) [PMID 29395067]; SUV39H1 (BioGRID/HPRD) [PMID 11788710]; SUZ12 (IntAct) [PMID 23079660]; SYK (BioGRID) [PMID 16288017]; SYT8 (BIND) [PMID 15494311, 15829968]; TAB2 (BioGRID/HPRD) [PMID 12150997]; TADA3 (BIND) [PMID 15619633]; TAF1 (BIND) [PMID 15899964]; TBC1D1 (BIND) [PMID 15494311]; TBL1X (BIND/IntAct/BioGRID/HPRD) [PMID 10809664, 11931768, 12628926, 16980585, 18202150, 21258344 and 2 more]; TBL1XR1 (IntAct/DIP/BioGRID/HPRD) [PMID 11931768, 12628926, 16469706, 18202150, 21258344, 23752268 and 3 more]; TBL1Y (IntAct/BioGRID) [PMID 28514442, 33961781, 35271311]; TBL3 (HPRD) [PMID 17255935]; TBP (BIND) [PMID 15893730]; TBX3 (BioGRID) [PMID 18245468]; TBXT (IntAct/BioGRID) [PMID 35140242]; TCN1 (BIND) [PMID 15494311, 15829968]; TCP1 (IntAct/BioGRID) [PMID 12502735, 23752268]; TFAP4 (IntAct/DIP) [PMID 16924111]; TFF1 (BIND) [PMID 15870696]; TFF2 (BIND) [PMID 15870696]; TFF3 (BIND) [PMID 15870696]; TGFBR2 (BIND) [PMID 15619633].
HDAC3 interacts with THAP11 (IntAct/HPRD) [PMID 18585351]; THAP7 (BioGRID) [PMID 15561719]; THRA (BioGRID) [PMID 11889044, 17242407]; THRB (BioGRID/HPRD) [PMID 10944117, 16917504, 17242407]; TLE1 (IntAct) [PMID 21251616]; TLE5 (IntAct) [PMID 21251616]; TLX3 (IntAct/BioGRID) [PMID 35140242]; TM4SF4 (BIND) [PMID 15619633]; TMEM41B (BIND) [PMID 15494311, 15829968]; TMPO (BioGRID) [PMID 16129885]; TNFRSF14 (HPRD) [PMID 11463856]; TOP2B (BioGRID) [PMID 22939629]; TOPBP1 (BIND) [PMID 15619633]; TP53 (IntAct/DIP/HPRD) [PMID 10777477, 16847267]; TRAF6 (BioGRID) [PMID 31155734]; TREX1 (BIND) [PMID 15619633]; TRIM28 (BioGRID/HPRD) [PMID 11013263, 18037959]; TRIM5 (BIND) [PMID 15494311, 15829968]; TRIM6 (BIND) [PMID 15494311, 15829968]; TRIM67 (BioGRID) [PMID 36215168]; TRMT1 (IntAct/BioGRID) [PMID 28514442]; TSPAN32 (BIND) [PMID 15494311, 15829968]; TUBA1A (BioGRID) [PMID 22939629]; TWIST1 (BioGRID) [PMID 21884981]; TXNIP (BioGRID) [PMID 20826751].
HDAC3 interacts with U2AF2 (BioGRID) [PMID 35271311]; USP44 (BioGRID) [PMID 27880911, 32076268]; UVRAG (BIND) [PMID 15494311, 15829968]; VHL (BIND/BioGRID) [PMID 11641274, 15619633]; WDR19 (BIND) [PMID 15494311]; WDR5 (BioGRID) [PMID 21884981, 32513988, 33601056]; WDR59 (BioGRID) [PMID 33961781]; WEE1 (BIND) [PMID 15494311, 15829968]; WWOX (IntAct) [PMID 25678599]; XPO1 (BioGRID/HPRD) [PMID 11779848, 17141982, 26673895]; YWHAE (IntAct) [PMID 21624135]; YWHAQ (BioGRID) [PMID 21624135]; YY1 (BioGRID/HPRD) [PMID 9346952, 11486036, 17925399, 18542060, 18558095, 18940814 and 1 more]; ZBTB16 (BioGRID) [PMID 15467736, 24821727]; ZBTB33 (BioGRID) [PMID 14527417]; ZBTB5 (BioGRID) [PMID 19491398]; ZBTB7A (BioGRID) [PMID 19244234]; ZBTB7B (BioGRID) [PMID 22730529]; ZEB2 (BioGRID) [PMID 34026424]; ZFP36 (BioGRID) [PMID 19738286]; ZMYM2 (BioGRID) [PMID 32891193, 33961781]; ZMYM3 (IntAct/BioGRID) [PMID 21258344]; ZNF148 (IntAct/BioGRID) [PMID 19583777]; ZNF704 (BioGRID) [PMID 33961781]; ZPR1 (BIND) [PMID 15494311, 15829968].
HDAC3 interacts with ZSCAN5A (IntAct/BioGRID) [PMID 28514442, 33961781].
HDAC3 is in a complex with ACTB (CORUM) [PMID 17620012]; AJUBA (CORUM) [PMID 18805794]; AKT1 (CORUM) [PMID 29523594]; ANKRD11 (CORUM) [PMID 15184363]; APPL1 (CORUM) [PMID 29523594]; BANF1 (CORUM) [PMID 17620012]; BANF2 (CORUM) [PMID 17620012]; CHD4 (CORUM) [PMID 17620012]; CORO2A (CORUM) [PMID 12628926, 14527417]; DPY30 (CORUM) [PMID 17620012]; DTNBP1 (CORUM) [PMID 25196196]; EMD (CORUM) [PMID 17620012]; GFI1 (CORUM) [PMID 18805794]; GPS2 (CORUM) [PMID 11931768, 12628926, 14527417]; H1-1 (CORUM) [PMID 17620012]; H1-3 (CORUM) [PMID 26663086]; H3C1 (CORUM) [PMID 17620012]; H3C10 (CORUM) [PMID 17620012]; H3C11 (CORUM) [PMID 17620012]; H3C12 (CORUM) [PMID 17620012]; H3C2 (CORUM) [PMID 17620012]; H3C3 (CORUM) [PMID 17620012]; H3C4 (CORUM) [PMID 17620012]; H3C6 (CORUM) [PMID 17620012]; H3C7 (CORUM) [PMID 17620012].
HDAC3 is in a complex with H3C8 (CORUM) [PMID 17620012]; HDAC1 (CORUM) [PMID 11013263, 17620012]; HDAC2 (CORUM) [PMID 11013263]; KDM4A (CORUM) [PMID 14527417]; KIF11 (CORUM) [PMID 14527417]; LMNB1 (CORUM) [PMID 17620012]; LMO7 (CORUM) [PMID 17620012]; MED4 (CORUM) [PMID 17620012]; NCOR1 (CORUM) [PMID 11013263, 11931768, 12628926, 14527417, 26663086]; NCOR2 (CORUM) [PMID 10809664, 10944117, 11013263, 12628926, 26663086]; NMI (CORUM) [PMID 17620012]; RBL1 (CORUM) [PMID 17620012]; RBL2 (CORUM) [PMID 17620012]; RCOR1 (CORUM) [PMID 17620012]; SAP18 (CORUM) [PMID 17620012]; SAP30 (CORUM) [PMID 11013263]; SF3A1 (CORUM) [PMID 11013263]; SF3B3 (CORUM) [PMID 11013263]; SIN3A (CORUM) [PMID 11013263]; SMARCA4 (CORUM) [PMID 11013263]; SMARCB1 (CORUM) [PMID 11013263, 17620012]; SMARCC1 (CORUM) [PMID 11013263, 17620012]; SMARCC2 (CORUM) [PMID 11013263, 17620012]; SPTAN1 (CORUM) [PMID 17620012]; SRCAP (CORUM) [PMID 11013263].
HDAC3 is in a complex with TBL1X (CORUM) [PMID 10809664, 10944117, 11931768, 12628926, 14527417]; TBL1XR1 (CORUM) [PMID 11931768, 12628926, 14527417, 17620012]; TBL1Y (CORUM) [PMID 17620012]; TRIM28 (CORUM) [PMID 11013263, 17620012]; TRIM33 (CORUM) [PMID 14527417]; ZBTB33 (CORUM) [PMID 14527417].